Organism: Homo sapiens
Source: miEAA, miRTarBase mature

microRNAs (44):
hsa-let-7b-5p hsa-miR-10a-5p hsa-miR-10b-5p hsa-miR-124-3p hsa-miR-1321 hsa-miR-1587 hsa-miR-1827 hsa-miR-216b-3p hsa-miR-34b-3p hsa-miR-3612 hsa-miR-3620-5p hsa-miR-3929 hsa-miR-4270 hsa-miR-4441 hsa-miR-4478 hsa-miR-4649-3p hsa-miR-4674 hsa-miR-4722-5p hsa-miR-4739 hsa-miR-4755-5p hsa-miR-4756-5p hsa-miR-4768-3p hsa-miR-485-5p hsa-miR-5006-3p hsa-miR-521
hsa-miR-5582-5p hsa-miR-5690 hsa-miR-623 hsa-miR-650 hsa-miR-664b-5p hsa-miR-665 hsa-miR-6746-5p hsa-miR-6753-5p hsa-miR-6754-5p hsa-miR-676-5p hsa-miR-6771-5p hsa-miR-6808-5p hsa-miR-6832-3p hsa-miR-6884-5p hsa-miR-6893-5p hsa-miR-7113-5p hsa-miR-7160-5p hsa-miR-8064 hsa-miR-940

microRNA set: IPCEF1
